Organism: Homo sapiens
Source: Enrichr library Rare Diseases GeneRIF Gene Lists
Set type: genes associated with a disease
Resource: https://www.ncbi.nlm.nih.gov/gene/about-generif

Genes (13):
FANCB, FANCI, FANCL, FGF10, FGF8, FOXF1, IHH, LPP, PCSK5, PTF1A, SHH, TRAP1, ZIC3

Gene set: VACTERL association
